DNA polymerase binding (GO:0070182)
Caenorhabditis elegans, WormEnrichr library GO Molecular Function GeneRIF

Set type: genes linked to the term through PubMed papers that mention both

Genes (22):
- fkh-9 (Forkhead transcription factor fkh-9)
- vit-2 (Vitellogenin-2)
- elt-6 (Transcription factor elt-6)
- mab-3 (Protein male abnormal 3)
- pot-2 (Protection of telomeres homolog 2)
- mys-2 (Histone acetyltransferase)
- pab-1 (Polyadenylate-binding protein)
- dao-5 (Nucleolar protein dao-5)
- snpc-4 (snRNA-activating protein complex subunit 4 homolog)
- sumv-1 (Protein sumv-1)
- daf-16 (Forkhead box protein O)
- pept-1 (Peptide transporter family 1)
- elt-2 (Transcription factor elt-2)
- skn-1 (BZIP domain-containing protein;Protein skinhead-1)
- rsr-2 (SRRM2 protein homolog rsr-2)
- rde-12 (DEAD-box ATP-dependent RNA helicase rde-12)
- pot-1 (Protection of telomeres homolog 1)
- lin-39 (Homeobox protein lin-39)
- pha-4 (Defective pharyngeal development protein 4)
- lin-26 (Transcription factor lin-26)
- sax-3 (Protein sax-3)
- psr-1 (Bifunctional arginine demethylase and lysyl-hydroxylase psr-1;JmjC domain-containing protein)
